Childhood Testicular Germ Cell Tumor
Homo sapiens, DisGeNET, all sources

UMLS: C0796663
Class: Neoplastic Process

Score below 0.1, mostly text-mined (55):
AKT1, AR, PTEN, AFP, ARAF, CCND1, CALCA, CDKN1A, CSF1, DMRT1, DNMT1, ELK1, ESR1, KRT7, MDM2, KITLG, MGMT, MLH1, MRC1, MSH2, MYCN, PIK3CA, PIK3CB, PIK3CD, PIK3CG,
POU5F1, PSMD10, RPE65, TBX1, TP53, TRO, UCK2, UVRAG, XIST, TP63, BCL10, KIF20B, CKAP4, HSPA4L, HPGDS, IGHV1-12, DNMT3L, TGCT1, TRIM44, TDRD1, SLC12A9, ADGRG6, SPRY4, DND1, MIR214,
MIR383, MIR509-1, POU5F1P3, POU5F1P4, MIR1297
